cytochrome-c oxidase activity
Xenopus tropicalis, Gene Ontology annotations

Catalysis of the reaction: 4 Fe(II)-[cytochrome c] + O2 + 8 H+(in) = 4 Fe(III)-[cytochrome c] + 2 H2O + 4 H+(out).

Identifier: GO:0004129
Synonyms: cytochrome c oxidase activity
Parent terms: is a electron transfer activity; is a proton transmembrane transporter activity; is a oxidoreduction-driven active transmembrane transporter activity; is a oxidoreductase activity, acting on a heme group of donors; is a active monoatomic ion transmembrane transporter activity
Aspect: molecular function
Evidence codes: IBA biological aspect of ancestor; IEA electronic annotation

Genes annotated directly (4):
- COX1 (cytochrome c oxidase subunit I): contributes to, IBA
- mt-co1 (mitochondrially encoded cytochrome c oxidase I): enables, IEA
- mt-co2: enables, IEA | contributes to, IBA
- mt-co3: enables, IEA | contributes to, IBA
